# PMC3573729-nl3042917 Si 005.xlsx-OWY Overlap With ANOVA-ORKIN DAX1 NR0B1

Organism: Homo sapiens
Source: Enrichr library Rummagene transcription factors
Set type: gene sets mined from supplementary tables of open-access papers
Resource: https://rummagene.com/

Genes (66):
- ABHD3 (abhydrolase domain containing 3, phospholipase)
- ACTB (actin beta)
- ADGRG1 (adhesion G protein-coupled receptor G1)
- ADPGK (ADP dependent glucokinase)
- AMT (aminomethyltransferase)
- ATP1A1 (ATPase Na+/K+ transporting subunit alpha 1)
- ATP1A3 (ATPase Na+/K+ transporting subunit alpha 3)
- BAZ2A (bromodomain adjacent to zinc finger domain 2A)
- BCAT2 (branched chain amino acid transaminase 2)
- CABCOCO1 (ciliary associated calcium binding coiled-coil 1)
- CAMK2G (calcium/calmodulin dependent protein kinase II gamma)
- CCDC127 (coiled-coil domain containing 127)
- CDC42EP3 (CDC42 effector protein 3)
- CDIN1 (CDAN1 interacting nuclease 1)
- CST3 (cystatin C)
- CTBP2 (C-terminal binding protein 2)
- DGKZ (diacylglycerol kinase zeta)
- DISC1 (DISC1 scaffold protein)
- DUSP6 (dual specificity phosphatase 6)
- EPHA10 (EPH receptor A10)
- FTSJ3 (FtsJ RNA 2'-O-methyltransferase 3)
- GATAD2A (GATA zinc finger domain containing 2A)
- GCN1 (GCN1 activator of EIF2AK4)
- GPC4 (glypican 4)
- GRSF1 (G-rich RNA sequence binding factor 1)
- HK3 (hexokinase 3)
- HNRNPDL (heterogeneous nuclear ribonucleoprotein D like)
- HSP90AB1 (heat shock protein 90 alpha family class B member 1)
- HSP90AB3P (heat shock protein 90 alpha family class B member 3, pseudogene)
- HSPA2 (heat shock protein family A (Hsp70) member 2)
- IMPA2 (inositol monophosphatase 2)
- INPPL1 (inositol polyphosphate phosphatase like 1)
- KDM8 (lysine demethylase 8 (putative))
- KHDRBS3 (KH RNA binding domain containing, signal transduction associated 3)
- LETMD1 (LETM1 domain containing 1)
- LRRC56 (leucine rich repeat containing 56)
- MLLT6 (MLLT6, PHD finger containing)
- MYH9 (myosin heavy chain 9)
- NKG7 (natural killer cell granule protein 7)
- PADI2 (peptidyl arginine deiminase 2)
- PHACTR1 (phosphatase and actin regulator 1)
- PPIL2 (peptidylprolyl isomerase like 2)
- PSAP (prosaposin)
- RAB30 (RAB30, member RAS oncogene family)
- RAD9A (RAD9 checkpoint clamp component A)
- RASSF1 (Ras association domain family member 1)
- RNASEH2A (ribonuclease H2 subunit A)
- RSAD1 (radical S-adenosyl methionine domain containing 1)
- SATB1 (SATB homeobox 1)
- SLC39A4 (solute carrier family 39 member 4)
- SLC44A3 (solute carrier family 44 member 3)
- SLC6A6 (solute carrier family 6 member 6)
- SMAD7 (SMAD family member 7)
- SORBS1 (sorbin and SH3 domain containing 1)
- SPRED2 (sprouty related EVH1 domain containing 2)
- STAT5A (signal transducer and activator of transcription 5A)
- TAAR2 (trace amine associated receptor 2)
- TBX20 (T-box transcription factor 20)
- TMC8 (transmembrane channel like 8)
- TMEM145 (transmembrane protein 145)
- TSPAN14 (tetraspanin 14)
- WNT8A (Wnt family member 8A)
- ZC3HAV1 (zinc finger CCCH-type containing, antiviral 1)
- ZMYND12 (zinc finger MYND-type containing 12)
- ZNF106 (zinc finger protein 106)
- ZNF526 (zinc finger protein 526)

Study: PMC3573729
